ZNF732 (zinc finger protein 732)
Homo sapiens, ChEA3, GTEx co-expression library

Content: the 300 genes whose expression follows the factor's most closely across GTEx samples

Co-expressed genes (300):
LUC7L3, ZNF248, CROCCP3, ADAM20P1, ZNF793, ZNF781, LINC01772, ZNF519, ZNF493, CERS5, MICAL3, RBFOX2, TMEM178A, PRRT2, DTX3, TFAP2E, KCTD6, ZNF540, RBM4B, ZNF286B, ZBED8, FGF17, POGZ, CNPY1, ZNF767P,
NPIPA1, ZIC3, LINC00304, LINC02054, ZIC2, SAFB2, SRRM3, LINC02210, UNCX, WAC, ANKS6, LRRC74BNL, ALS2, ZNF30, C20orf203, PRANCR, MTCL2, TMEM145, CAPRIN2, RGS11, CRTAM, MTCL1, NRXN3, ZIC5, BARHL2,
MYT1, ANKS3, LAS1L, CACNA1A, STRC, UBAP1L, DAB2IP, HECTD4, TNFRSF25, SLC35F4, KCNK9, NISCH, SYNE1, PLK5, PKD1, PLCG1, PPFIA4, MDGA1, SLC25A27, INTS11, EN2, EML5, ZIC4, ZNF549, PAX6,
ZSCAN26, CCDC175, TIAM1, CCNP, ZNF528, RBFOX3, ZNF133, ZNF785, ZNF177, PNISR, SRRM4, PCDHA2, WSCD2, TLE2, MATCAP1, HINFP, XKR7, MAPK8IP3, ZNF461, SOX12, VSX1, ZFP2, C2CD5, ZNF382, ACAP3,
SNRNP70, MCF2L, ZNF286A, NEUROD1, SMG1P7, BARHL1, ZNF638, CLVS2, NLGN2, PURG, TMC2, LINC02102, BRICD5, ZNF337, TMEM120B, NYNRIN, VAX2, SHF, THOC1, CHN2, L3MBTL1, ZNF37BP, TRANK1, L1CAM, PRR35,
MAP3K12, KLHL3, RBFADN, LINC02693, ZNF702P, GABRA6, TLX3, CAPN10-DT, KCNC1, TRIM67, ZNF471, SKI, GRM6, AKAIN1, MAST1, CELF1, SPIN3, RAB26, SPTBN4, MIR124-1HG, GRM4, TSC1, PHEX-AS1, PRKCZ-AS1, CROCC,
MELTF-AS1, ADAM22, ZNF605, NPIPA2, PDE6C, NSD3, NINL, KMT2A, STXBP5L, KCTD2, NRXN2, ZNF521, TRIM3, KCND2, MORN1, YPEL4, DFFB, ZNF418, ZFYVE28, GNB5, GPR137C, EZH1, RUSC1, PCDHA8, ETV1,
ZNF83, GRIK2, CAMK4, SCN2A, CARMIL3, CELSR3, MKRN7P, MAPKBP1, RHOXF1, ZNF721, TUBE1, GRIN2C, ZNF692, ASIC3, ZNF285, CBLN1, MMP24, SYNGR1, RTL5, GPRASP1, GACAT2, ZIC1, MXD4, FBXO44, CAMKK2,
CKMT1B, GABRD, GRM1, C1orf35, VPS53, ZNF157, SLC26A10P, OTX2, RUNX1T1, TRMT9B, POU6F1, KCNAB3, SNHG28, C20orf204, ENO2, PRPF39, SS18L1, FLCN, RPAP2, NPTX1, PCLO, FSTL5, SLC8A2, NDUFA6-DT, TRIM9,
MICAL2, KIAA1614, ZBTB18, TMEM266, PPIP5K1, VWC2, TMEM240, TRIM52, RUFY2, ZNF582-DT, AJM1, LINC02145, TMEM132E, TAS2R4, ACD, COL13A1, RHBDL1, ZNF32-AS1, SRGAP3, WDR33, GDNF-AS1, KIAA0087, PAK5, ZNF607, RIT2,
CA10, ZNF876P, UNC80, PPEF2, TTC28-AS1, KPNA5, ZNF251, DGKE, DIRAS2, GLCE, ZNF175, NREP, LINC02110, HNRNPA1L2, SH3GL2, PTCHD1, ERAS, MEGF11, ZNF738, RNF112, KLC2, SLC6A7, FAM131C, USP45, NEUROD2,
ABLIM1, ANKRD13B, CDR2L, IGLON5, IGDCC3, ZFP30, SLC24A5, LINC01089, PAXIP1, ADAM11, SYT2, GPALPP1, MAB21L1, RGS17, NPDC1, PLA2G4B, CLK4, ZBTB46, TENM1, STXBP1, MINDY2, ELAVL3, LZTS3, HCN3, GNB3
